# ZMIZ2

Organism: Homo sapiens
Source: miEAA, miRTarBase mature

microRNAs (54):
- hsa-miR-1184
- hsa-miR-1255b-2-3p
- hsa-miR-139-3p
- hsa-miR-1470
- hsa-miR-197-3p
- hsa-miR-2113
- hsa-miR-3119
- hsa-miR-3187-3p
- hsa-miR-324-3p
- hsa-miR-363-5p
- hsa-miR-3913-3p
- hsa-miR-411-5p
- hsa-miR-4435
- hsa-miR-4469
- hsa-miR-4524a-3p
- hsa-miR-4524b-3p
- hsa-miR-4651
- hsa-miR-4667-3p
- hsa-miR-4675
- hsa-miR-4676-3p
- hsa-miR-4677-3p
- hsa-miR-4679
- hsa-miR-4701-5p
- hsa-miR-4725-5p
- hsa-miR-4735-5p
- hsa-miR-4741
- hsa-miR-4775
- hsa-miR-489-3p
- hsa-miR-5010-3p
- hsa-miR-5193
- hsa-miR-548s
- hsa-miR-588
- hsa-miR-590-3p
- hsa-miR-608
- hsa-miR-6134
- hsa-miR-660-3p
- hsa-miR-6745
- hsa-miR-6749-3p
- hsa-miR-6752-3p
- hsa-miR-6758-5p
- hsa-miR-6815-5p
- hsa-miR-6819-3p
- hsa-miR-6823-5p
- hsa-miR-6832-5p
- hsa-miR-6856-5p
- hsa-miR-6860
- hsa-miR-6865-5p
- hsa-miR-6877-3p
- hsa-miR-6880-5p
- hsa-miR-7113-3p
- hsa-miR-7156-3p
- hsa-miR-7974
- hsa-miR-875-5p
- hsa-miR-877-3p
